IRX1 (iroquois homeobox 1)
Homo sapiens, ChEA3 tissue library, fibroblast

Content: genes co-expressed with the factor in samples of this tissue

Co-expressed genes (300):
NRN1, ADAMTSL1, TAFA5, NFIX, EN1, IRX2, EMILIN2, TGFBR3, HOXD4, HOXC8, SLIT3, COL6A1, METRNL, MTSS2, RXRA, ISLR, IRX5, HOXC6, HSPB7, PLEKHM2, DIRAS1, TMEM119, COL6A2, TMEM250, ADCY7,
PLPP3, XG, RCN3, HSPB6, FBLN2, TENM2, CIZ1, LRP3, HOXC4, VIM, VASN, DVL1, BTBD2, ZNF358, CTSZ, HOXC5, CD68, CERCAM, ZBTB4, LRRC32, CTDSP1, PCDHGC3, ARHGAP35, C11orf87, RAPGEF1,
BMPER, FYN, GREM2, HDAC5, SKI, ST6GALNAC6, TWIST2, MLLT1, IRX2-DT, LOXL1, ZBTB47, JDP2, HTRA1, MYO1D, KCNK2, EMP1, RIN3, ERGIC1, CLIP2, CIC, CTDNEP1, SNX9, VEGFB, AC009336.19, ABR,
ABCA2, VSTM4, ERF, CYTH3, TESK1, FN1, AP2A1, RNH1, LRRN4CL, GNA11, DNM1, NUCB1, UBXN6, TNRC18, TBX1, LYNX1, FGFRL1, OPLAH, ATP8B2, FOXL2, SORBS3, PPP1R9B, WIZ, PPDPF, PKN1,
RAB11FIP3, HAND2, PDZRN3, RAB11FIP5, DLST, PAM, CYB5R3, GRINA, PRRX2, AHNAK2, FKBP8, LAMB2, TRAK1, PLEKHG4, LAMP1, STAT6, WDR81, ESYT2, PIP5K1C, SRC, MAN1A1, CRAT, PACS1, MXRA8, RPS6KA2,
RP11-805F19.4, ZNF598, B4GALT2, CSF1, EHBP1L1, APLP2, RTL5, NSMF, ZNF865, RAB3IL1, MGAT4B, NBL1, TNFSF12, TRAF7, TLN2, SELENON, RAB35, ADGRA2, IQSEC1, TIMP2, ADD1, FOXD1, SP9, ARHGEF40, NTN1,
MAP3K6, SLC2A4RG, ADRA2A, SNX33, CNOT12, NELFB, RAD23B, MAP3K3, KCNIP3, PIK3R2, NDST1, MAMLD1, RCAN2, EFS, LZTR1, NDNF, FBXW5, DNAJB2, WIPF1, SIRPA, TFE3, CUEDC1, GIT1, HOXD8, AP2A2,
USF2, NATD1, TRAM2, CD81, PCDHGA12, GALNT15, COLEC12, LTBP2, SAMD1, HDAC7, CEP170B, CDC42BPB, PRRX1, ACE, RFNG, TMEM200B, TTC7A, NUMBL, KLF16, CD109, ANPEP, ABL1, PLEC, FAM180A, GPR153,
HSD3B7, PWWP2B, SBF1, CRLF1, MTCL1, THRA, HSPG2, RP11-958N24.1, ZBTB7B, MMP2, UBTF, RECK, FKBP9, MAST2, PNMA8B, MAP7D1, RTN4RL1, CD99L2, TBC1D9B, PRX, STS, PACS2, TRIP6, ARHGAP23, PLBD2,
SCAF1, SETD7, SLC66A2, ARHGEF10L, WDTC1, CSNK1G2, ACVRL1, SSC5D, HHIPL1, PABPC4, GDPD5, FZR1, FSCN1, TBKBP1, AC138969.4, CDON, CPTP, MRC2, RARG, ABHD17A, BACE1, BLTP2, DPP7, NR3C1, MN1,
COL8A2, VPS26B, SH3PXD2B, PCDHGA11, PKD1, RHOBTB2, TNK2, MAZ, ARAP1, PIEZO1, PITPNM1, OSBPL5, TGFB1, LRP1, LRFN4, AC073621.2, ZNF777, INF2, TSHZ2, ATP10A, CCDC80, EHD2, RARA, RP11-834C11.12, CALM3,
LOX, GLIS2, APPL2, EML3, EVI5L, MXRA7, EPHB3, ADAM15, SYDE1, ACR, SMPD1, ITPR3, CLSTN1, MIB2, LAMA4, TRIM8, PLXNA1, WDR82, LMF2, IRF2BP1, DENND5A, TOM1, CARM1, ITGB5, ST3GAL4
